microRNA set: Highly expressed in Hepatocyte
Species: Rattus norvegicus
Database: miEAA, Cellular miRNAome Highly expressed mature

microRNAs (9):
rno-miR-22-3p, rno-miR-27a-3p, rno-miR-192-5p, rno-miR-148a-3p, rno-miR-21-5p, rno-miR-146b-5p, rno-miR-92a-3p, rno-let-7c-5p, rno-miR-122-5p
